down 3min cross-link ZAP-70 null vs reconstituted Jurkat (Human) [19605366]
Homo sapiens, Enrichr library SILAC Phosphoproteomics

Study: PMID:19605366
Set type: proteins whose phosphorylation changes after a perturbation
Resource: http://amp.pharm.mssm.edu/lib/keacommandline.jsp

Genes (46):
- ACLY (ATP citrate lyase)
- ACTR10 (actin related protein 10)
- ARHGAP35 (Rho GTPase activating protein 35)
- ATP1A3 (ATPase Na+/K+ transporting subunit alpha 3)
- BDH1 (3-hydroxybutyrate dehydrogenase 1)
- BMF (Bcl2 modifying factor)
- C9orf78 (chromosome 9 open reading frame 78)
- CBL (Cbl proto-oncogene)
- CD247 (CD247 molecule)
- CD3D (CD3 delta subunit of T-cell receptor complex)
- CD3E (CD3 epsilon subunit of T-cell receptor complex)
- CD5 (CD5 molecule)
- CD7 (CD7 molecule)
- CD82 (CD82 molecule)
- CDK1 (cyclin dependent kinase 1)
- CDK5 (cyclin dependent kinase 5)
- DOK2 (docking protein 2)
- DRF1
- EEF1A1 (eukaryotic translation elongation factor 1 alpha 1)
- EPRS1 (glutamyl-prolyl-tRNA synthetase 1)
- GSK3B (glycogen synthase kinase 3 beta)
- HSPC091
- ITK (IL2 inducible T cell kinase)
- ITSN2 (intersectin 2)
- KIAA07711
- LAT (linker for activation of T cells)
- LNPEP (leucyl and cystinyl aminopeptidase)
- LPXN (leupaxin)
- MAPK3 (mitogen-activated protein kinase 3)
- MSL2 (MSL complex subunit 2)
- MTMR10 (myotubularin related protein 10)
- OGN (osteoglycin)
- PAG
- PLCG1 (phospholipase C gamma 1)
- PLCG2 (phospholipase C gamma 2)
- PRKCD (protein kinase C delta)
- RCC2 (regulator of chromosome condensation 2)
- SHC1 (SHC adaptor protein 1)
- SLAMF6 (SLAM family member 6)
- SNRNP70 (small nuclear ribonucleoprotein U1 subunit 70)
- STK4 (serine/threonine kinase 4)
- TFRC (transferrin receptor)
- TUBB (tubulin beta class I)
- TXNRD1 (thioredoxin reductase 1)
- WAS (WASP actin nucleation promoting factor)
- ZAP70 (zeta chain of T cell receptor associated protein kinase 70)
